response to ammonium ion
Homo sapiens, Gene Ontology annotations

Any process that results in a change in state or activity of a cell or an organism (in terms of movement, secretion, enzyme production, gene expression, etc.) as a result of an ammonium stimulus.

Identifier: GO:0060359
Synonyms: response to ammonia
Parent terms: is a response to nitrogen compound
Child terms with annotated genes: cellular response to ammonium ion (3)
Aspect: biological process
Evidence codes: IEA electronic annotation

Genes annotated directly (1):
- ADSS2 (adenylosuccinate synthase 2): involved in, IEA

Further genes annotated to more specific terms (3):
KCNC2, ASS1, CPS1
